Organism: Caenorhabditis elegans
Source: WormEnrichr library Coexpression Predicted GO Biological Process 2018
Set type: genes predicted for the term from their co-expression with genes already linked to it

Genes (141):
abt-2 abt-4 AC3.5 ace-2 act-5 adt-2 alp-1 aman-3 B0303.11 bar-1 bas-1 bcat-1 C14H10.3 C18B2.5 C37C3.2 C38H2.2 camt-1 catp-7 ccch-1 ceh-18 copb-1 cpna-1 csq-1 ctsa-2 ctsa-3.1
daf-12 deb-1 dhcr-24 dlk-1 eat-17 eat-6 egl-10 egl-8 elo-3 emb-9 eps-8 erm-1 F56F10.1 fbl-1 fshr-1 gck-3 gcp-2.1 gcy-12 gcy-28 glna-1 glo-4 gly-5 gon-1 gon-2 got-1.2
gpd-2 gpd-3 gtl-1 haf-4 haf-9 hda-4 hif-1 inx-16 itr-1 K02F3.2 kcc-1 kcc-2 kin-1 kin-2 klf-1 let-805 lev-11 lfe-2 lin-14 madf-9 mans-2 mbl-1 mca-2 mca-3 men-1
mgl-2 mlc-1 mlt-7 mrp-1 mxl-3 ncr-1 nep-2 nhl-1 nhx-8 nkb-1 nkb-3 par-1 pat-12 pcp-1 pcp-3 pde-4 pde-6 pept-1 pept-3 pgp-3 plc-1 pmt-1 pod-2 prdh-1 R07E3.1
rack-1 rig-6 saeg-1 sec-23 sma-10 sma-5 smp-2 snf-3 strt-10 tank-1 tat-2 tax-6 tbc-14 tdo-2 tnt-2 tpa-1 tpi-1 trak-1 tub-2 twk-34 unc-116 unc-15 unc-49 unc-52 unc-54
unc-82 vab-19 vglu-2 vha-16 vha-20 vha-5 vha-6 wars-1 Y16B4A.2 Y32F6A.4 Y41D4A.4 Y47G6A.5 Y70G10A.3 Y92H12A.2 ZC434.9 zipt-2.1

Gene set: sodium ion export from cell (GO:0036376)
